# Increased urinary sedoheptulose

Organism: Homo sapiens
Source: Human Phenotype Ontology gene annotations

An increased concentration of sedoheptulose in the urine. Sedoheptulose is a monosaccharide with seven carbon atoms and a ketone functional group.

Genes with this phenotype in their diseases (1):
- SHPK (sedoheptulokinase): isolated sedoheptulokinase deficiency (OMIM:617213, 2/2)

Identifier: HP:0025157
Parent terms: is a Abnormal urine carbohydrate level
